Organism: Danio rerio
Source: ZFIN single-gene phenotypes, by affected structure or process
Aspect: zebrafish anatomy

Genes whose perturbation gives this phenotype (2):
- met (MET proto-oncogene, receptor tyrosine kinase): (decreased amount) met<umu7/umu7>; i135Tg ZDB-PUB-190711-9; (absent) met<umu7/umu7>; i135Tg ZDB-PUB-190711-9
- tbx4 (T-box transcription factor 4): (absent) WT + CRISPR1-tbx4 ZDB-PUB-161216-11

Phenotype: pelvic fin musculature
Musculature that is part of the pelvic fin.
Identifier: ZFA:0000258
Parent terms: is a anatomical entity; is a fin musculature; part of pelvic fin
